Gene list: PMC8601427-pone.0259197.s005.xlsx-upstream TFs-ETS1 Target Genes ETS1
Species: Homo sapiens
Database: Enrichr library Rummagene transcription factors
Study: PMC8601427
Set type: gene sets mined from supplementary tables of open-access papers
Resource: https://rummagene.com/

Genes (32):
APBB2, AXIN2, BLK, CAMK2D, CD79A, CDK5R1, CHMP7, CPNE5, CR2, CXCR5, DTX1, EBF1, EEIG1, ELL3, EPHA4, HRK, ID3, IGF2BP3, IL21R, LEF1, LRIG1, NEIL1, NIBAN3, PKIA, POU2AF1,
PPFIBP2, RAB30, SLC35G1, SNX25, TBC1D4, TOX2, TSPYL5
